Organism: Homo sapiens
Source: Harmonizome dataset OMIM Gene-Disease Associations
Set type: phenotype
Association: gene-phenotype associations by literature evidence for phenotype-causing gene mutations
Measurement: association by literature curation

Genes (1):
ATXN2

Set: spinocerebellar ataxia 2
A spinocerebellar ataxia that is characterized by progressive cerebellar ataxia, leading to clumsiness in body movements, veering from midline when walking, wide-based stance, and falls without signs of paralysis or weakness and has_material_basis_in expansion of CAG triplet repeats (glutamine) resulting in degeneration of neuron in the cerebellum, pons and inferior olives. (Human Disease Ontology, DOID_14784)
Link: http://www.omim.org/entry/183090
